Organism: Homo sapiens
Source: Rat Genome Database disease ontology annotations
Evidence codes: EXP inferred from experiment; IAGP association of genotype and phenotype; IEP expression pattern; ISO sequence orthology

Genes annotated directly (25):
- ABCC9 (ATP binding cassette subfamily C member 9): ISO PMID:15115899
- ACE (angiotensin I converting enzyme): treatment, ISO PMID:25663023
- ACTA1 (actin alpha 1, skeletal muscle): ISO PMID:16452123
- ADORA1 (adenosine A1 receptor): ISO PMID:20334814
- AKAP9 (A-kinase anchoring protein 9): IAGP from ClinVar
- ALPK3 (alpha kinase 3): IAGP from ClinVar PMID:25741868
- CACNB2 (calcium voltage-gated channel auxiliary subunit beta 2): IAGP from ClinVar PMID:28492532
- CIC (capicua transcriptional repressor): IAGP from ClinVar
- EGFR (epidermal growth factor receptor): treatment, ISO PMID:22028338
- EPO (erythropoietin): EXP from CTD PMID:18156309
- F2 (coagulation factor II, thrombin): IEP PMID:16649726
- FKBP1B (FKBP prolyl isomerase 1B): ISO PMID:17506935
- HMOX1 (heme oxygenase 1): ISO PMID:12958158
- INS (insulin): EXP from CTD PMID:5348156
- KCNE2 (potassium voltage-gated channel subfamily E regulatory subunit 2): EXP from CTD PMID:10219239
- KCNJ2 (potassium inwardly rectifying channel subfamily J member 2): IAGP from ClinVar PMID:25741868
- KCNJ8 (potassium inwardly rectifying channel subfamily J member 8): EXP from CTD PMID:19120683
- MYBPC3 (myosin binding protein C3): IAGP from ClinVar PMID:11499719
- MYH6 (myosin heavy chain 6): IAGP from ClinVar PMID:15735645; IAGP from ClinVar PMID:25741868
- PLAU (plasminogen activator, urokinase): EXP from CTD PMID:9083243
- RYR2 (ryanodine receptor 2): IAGP from ClinVar PMID:12106942
- SCN10A (sodium voltage-gated channel alpha subunit 10): EXP from CTD PMID:20062061
- SCN1B (sodium voltage-gated channel beta subunit 1): IAGP from ClinVar PMID:22987075
- SCN5A (sodium voltage-gated channel alpha subunit 5): IAGP PMID:11786529; IAGP from ClinVar PMID:17675083
- TNNI3 (troponin I3, cardiac type): IAGP from ClinVar PMID:12860912

Further genes annotated to more specific terms (6):
- MYH7 (myosin heavy chain 7)
- SNTA1 (syntrophin alpha 1)
- LMNA (lamin A/C)
- KCNH2 (potassium voltage-gated channel subfamily H member 2)
- DPP6 (dipeptidyl peptidase like 6)
- DSP (desmoplakin)

Disease: Ventricular Fibrillation
A potentially lethal cardiac arrhythmia that is characterized by uncoordinated extremely rapid firing of electrical impulses (400-600/min) in HEART VENTRICLES. Such asynchronous ventricular quivering or fibrillation prevents any effective cardiac output and results in unconsciousness (SYNCOPE). It is one of the major electrocardiographic patterns seen with CARDIAC ARREST.
Identifier: DOID:9000184
Synonyms: ventricular fibrillations
Parent terms: is a Cardiac Arrhythmias
Child terms with annotated genes: Paroxysmal Ventricular Fibrillation (9)
